positive regulation of ubiquitin-dependent endocytosis
Macaca mulatta, Gene Ontology annotations

Any process that activates or increases the frequency, rate or extent of ubiquitin-dependent endocytosis.

Identifier: GO:2000397
Synonyms: positive regulation of ubiquitin-mediated endocytosis
Parent terms: is a positive regulation of endocytosis; is a positive regulation of protein transport; is a regulation of ubiquitin-dependent endocytosis
Regulates: positively regulates ubiquitin-dependent endocytosis
Aspect: biological process
Evidence codes: IEA electronic annotation

Genes annotated directly (2):
- TSG101 (tumor susceptibility 101): involved in, IEA
- VPS28 (VPS28 subunit of ESCRT-I): involved in, IEA
